# Endometrial expression

Organism: Homo sapiens
Source: Enrichr library Enrichr Users Contributed Lists 2020
Set type: gene lists contributed by users
Resource: https://maayanlab.cloud/Enrichr

Genes (1214):
AAK1, AARS2, AASS, ABCA5, ABCB4, ABCC8, ABCC9, ABCD4, ABHD2, ACAD11, ACAD8, ACKR3, ACSL1, ACSL4, ACSL5, ACSS3, ACVR1C, ADAMTS1, ADAMTS15, ADAMTS8, ADCY3, ADD1, ADD3, ADGRA2, ADGRL3,
ADH1A, ADH1B, ADH1C, ADORA1, ADORA2B, AFF3, AFMID, AGAP1, AGBL4, AHNAK, AJAP1, AKAP12, AKAP13, AKAP8L, AKR1B10, AKR1B15, ALAS2, ALDH1A3, AMIGO1, ANGPTL1, ANGPTL2, ANKRD35, ANKRD44, ANO7, ANPEP,
ANTXR2, ANXA1, ANXA2, ANXA2P2, ANXA6, AP1S3, AP2A1, AP2A2, AP4E1, APBA1, APCDD1, APOL1, APOL2, AR, ARHGAP20, ARHGAP21, ARHGEF1, ARHGEF17, ARHGEF25, ARHGEF26, ARHGEF5, ARL4C, ARL6IP6, ARNT2, ARRDC1,
ASAP3, ASB12, ASIC2, ASPA, ASPM, ASPRV1, ATG16L1, ATL3, ATN1, ATP2A2, ATP7B, ATP8B1, ATP9B, ATRX, ATXN1, AXL, B3GALT2, B3GNT2, B4GALT4, B4GALT6, BAG3, BAIAP2, BAMBI, BATF3, BBX,
BCAR1, BCAS3, BCAT1, BCKDHB, BCL2, BCL6, BEST3, BEX1, BEX2, BIRC3, BMF, BMP4, BMPER, BRINP1, BTAF1, BTBD9, BTG2, BTN2A1, BTN2A2, BTN2A3P, C1QL1, C1QL4, C1QTNF6, C1R, C1S,
C5AR2, CA5A, CA7, CAB39L, CABYR, CACNA1D, CACNA2D1, CACNB2, CADPS, CALCOCO2, CALCR, CALCRL, CALN1, CASS4, CASZ1, CCDC148, CCDC9, CCL17, CCNL1, CCNL2, CCNO, CCR9, CD207, CD248, CD36,
CD3G, CD4, CD44, CD46, CD81, CDC42, CDC7, CDHR5, CDKN1C, CDS1, CEACAM21, CENPL, CERCAM, CFC1, CFC1B, CFH, CFLAR, CHIA, CHKB, CHL1, CHODL, CHPT1, CHRNA5, CHST1, CHSY3,
CILP, CITED2, CLCNKA, CLCNKB, CLDN34, CLDN4, CLDN7, CLEC3B, CLEC5A, CLK3, CMYA5, CNDP2, CNNM4, CNOT8, CNTNAP1, CNTNAP2, CNTNAP3, CNTNAP3B, CNTNAP3C, CNTROB, COG4, COL15A1, COL18A1, COL1A1, COL1A2,
COL3A1, COL4A1, COL4A5, COL5A2, COL6A1, COL6A2, COL6A3, COLEC10, COLGALT2, CORO2B, CORO6, CPT1A, CPZ, CRISP2, CRTAP, CRYAB, CRYBG3, CRYGA, CSN3, CST11, CST3, CST8, CT47A1, CT47A10, CT47A11,
CT47A12, CT47A2, CT47A3, CT47A4, CT47A5, CT47A6, CT47A7, CT47A8, CT47A9, CT47B1, CT47C1, CTAGE1, CTAGE15, CTAGE4, CTAGE6, CTAGE8, CTAGE9, CTHRC1, CTSK, CTXN1, CWH43, CXCL10, CXCL13, CXXC5, CYB5A,
CYBRD1, CYGB, CYP26A1, CYP4B1, CYTL1, DAB2, DACT1, DCAF5, DCUN1D2, DDIT4, DDR2, DDX11, DDX11L8, DDX12P, DDX5, DEF6, DEK, DENND3, DENND5A, DEPDC7, DESI1, DGKB, DHCR24, DHX16, DIAPH3,
DIO2, DKK1, DLD, DLG5, DMWD, DNAAF19, DNAJB7, DNAJC15, DNASE1L3, DNTT, DPY19L2, DPY19L2P1, DPY19L2P2, DPYS, DRP2, DSP, DTWD2, DUOX1, DUSP1, DYNC2LI1, DYRK2, DYTN, DZIP1, DZIP1L, EBF1,
EDA2R, EGF, EHD2, EIF3E, EIF4A2, ELAC1, ELF1, ELMOD3, ELN, ELOVL1, EMID1, EML5, EMP3, ENAM, ENPP3, ENTPD5, EPHA3, EPHA4, EPHA5, EPPIN, EPPIN-WFDC6, EPS15, EPYC, ERCC6L, EREG,
ERI1, ERICH3, ERMN, ERRFI1, ESM1, ETNPPL, EVA1C, EVL, EXOSC7, EZH1, EZR, F10, F13A1, FAABTP, FABP3, FABP5, FABP5P3, FADS2, FAIM, FAM110C, FAM151B, FAM156A, FAM156B, FAM20A, FAM47A,
FAM47B, FAM47C, FAM47DP, FAM78B, FAP, FAXDC2, FBN2, FBXL12, FBXO16, FBXO31, FBXW5, FCER1A, FFAR3, FGD4, FGFBP3, FGFR1, FGGY, FGL1, FHOD3, FKBP5, FLRT1, FLRT2, FLVCR2, FMN1, FMN2,
FN1, FOLH1, FOLH1B, FOXC2, FOXD4, FOXD4L1, FOXD4L3, FOXD4L4, FOXD4L5, FOXD4L6, FOXH1, FOXO1, FRMD4B, FRRS1, FRRS1L, FST, FXYD6, FXYD6P3, FYN, GABBR1, GAL3ST3, GALNT13, GALNT14, GALNT5, GANC,
GAPVD1, GARNL3, GAS7, GBP1, GBP2, GBP3, GCC2, GCLM, GCNT4, GCOM1, GDA, GDF7, GFRA2, GINS3, GJA4, GLCCI1, GLI3, GLIPR1L2, GLOD5, GLS2, GNAQ, GOLGA4, GP1BB, GPNMB, GPR108,
GPR160, GPR161, GPR42, GPT2, GRAMD4, GRB14, GRHL3, GRIN3A, GRK5, GSN, GSTM2, GTF2I, GTPBP1, GXYLT1, GXYLT2, GYPC, GYS1, HBB, HBD, HCAR2, HCAR3, HCN1, HDAC10, HDAC4, HDAC8,
HECTD4, HELZ, HERC3, HEXIM1, HGD, HHAT, HIP1R, HIPK3, HMGA1, HMGCR, HNF4G, HOMER2, HOOK2, HOXA10, HOXA5, HOXD1, HOXD10, HOXD4, HP, HPN, HPR, HPSE2, HS3ST3A1, HSD11B1, HSD11B2,
HSPB1, HTRA3, IDO2, IFRD1, IFT172, IGF1, IGFBP2, IGFBP5, IKBKB, IL17RB, IL20RA, IL23A, IL5, INHBA, INPP4B, INPP5A, INPPL1, IRAK3, IRX5, ISM2, ITGA2, ITGB4, ITGB8, ITGBL1, ITIH2,
ITPR1, ITPR3, ITSN1, IVNS1ABP, IZUMO1, JADE1, JAZF1, JMJD8, JUN, JUP, KANK1, KANK4, KAT2B, KCNAB3, KCND2, KCND3, KCNG3, KCNIP3, KCNK1, KCNK4, KCNMA1, KCNMB4, KCNS2, KCTD3, KDM2A,
KDM4C, KHDRBS3, KIAA0586, KIAA1210, KIF15, KLF12, KLF4, KLF5, KLF8, KLF9, KLHL28, KRT17, KRT19, KRT26, KRTAP13-2, KRTAP13-4, KRTAP16-1, KRTAP9-2, KRTAP9-3, KRTAP9-4, KRTAP9-6, KRTAP9-7, KRTAP9-8, KRTAP9-9, KSR1,
KYNU, L3HYPDH, LAMA1, LAMA2, LAMB1, LDB2, LDLRAD4, LDOC1, LENG8, LGALS9, LGALS9B, LGALS9C, LGR4, LGR5, LHFPL3, LIMA1, LIMD1, LIMK2, LIN7A, LINGO2, LIPG, LIX1L, LMCD1, LMF2, LMNA,
LMO4, LMOD3, LNPEP, LONRF3, LPAR2, LPCAT1, LPCAT2, LPCAT3, LPIN1, LPIN2, LPIN3, LRIG3, LRP1, LRP4, LRRC25, LRRC41, LRRN3, LRRTM4, LTBP2, LTC4S, LUZP2, LXN, MAGEL2, MAMDC2, MAN1A1,
MAN1C1, MAN2B2, MAN2C1, MAOB, MAP3K12, MAP3K6, MAP3K8, MAPK3, MAPK8IP3, MARK3, MASP1, MATN2, MBNL2, MBOAT2, MBTPS1, MCIDAS, MCL1, MED13L, MEDAG, MEGF11, MERTK, MGAM2, MGARP, MGAT4D, MIA2,
MICAL1, MICAL2, MKRN1, MKRN4P, MLC1, MLXIP, MME, MMP1, MMP10, MMP12, MMP27, MMP3, MMP8, MN1, MOGAT1, MOS, MOXD1, MPC1, MPZL2, MRAP2, MRFAP1, MRFAP1L1, MRGPRX2, MRGPRX3, MSI1,
MT-ND2, MT-ND6, MT1X, MT2A, MTCL1, MTMR10, MTR, MTRR, MTUS2, MUC1, MUC15, MVP, MYADML2, MYCN, MYL6, MYO1C, MYRF, MYRFL, MYZAP, NADSYN1, NAMPT, NAP1L2, NASP, NDEL1, NDNF,
NDP, NEK6, NEK9, NETO2, NFAT5, NFE2L1, NFIB, NFIX, NID1, NINL, NIPAL2, NKAIN1, NKAIN3, NLGN4X, NLGN4Y, NOL4L, NPEPPS, NPR3, NR2C1, NR2F1, NR2F2, NRG1, NRP1, NRXN1, NSUN7,
NTF3, NTNG1, NUDT2, NUTM2A, NUTM2B, NUTM2D, NUTM2E, NUTM2F, NUTM2G, OGN, OGT, OIP5, OLFML3, OPCML, OPRM1, OR10J3, OR1D2, OR1D4, OR1D5, OR1J2, OR1J4, OR2A4, OR2A7, OR2AK2, OR2V1,
OR4C12, OR4C45, OR4E1, OR51G2, OR6C2, OR6X1, OR8I2, OSER1, OSR2, OXCT1, P2RY13, P4HA1, P4HA2, PACSIN2, PAFAH1B3, PAIP2, PAQR7, PARM1, PARPBP, PAWR, PAX2, PAX7, PBX1, PCDH1, PCDH18,
PCDHB11, PCDHB12, PCNT, PCOLCE, PCSK1, PCYOX1, PDE1A, PDE1C, PDE6G, PDE8B, PDGFRA, PDK1, PDXDC1, PDXDC2P, PDZD2, PDZRN3, PEBP1, PELI2, PEMT, PER2, PERP, PEX3, PFDN4, PGA3, PGA4,
PGA5, PGAM1, PGAM4, PGM5, PHF12, PHF3, PHF8, PHLDB1, PHLPP1, PHYKPL, PI15, PIGG, PIGL, PIKFYVE, PIP4K2A, PIP5KL1, PITPNM2, PKD1L2, PKDCC, PKHD1, PKIA, PLA1A, PLAC1, PLAC8, PLCE1,
PLCL1, PLCXD3, PLD1, PLEC, PLEK2, PLEKHA7, PLEKHF2, PLEKHG3, PLEKHH2, PLLP, PLPP3, PLSCR4, PLTP, PLXNA3, PLXND1, PMP22, PNRC1, PODN, PODNL1, POLR2M, POPDC1, POR, POU2F2, POU5F1, POU5F1B,
PPL, PPM1H, PPM1L, PPP1CB, PPP1R17, PPP1R3B, PPP2CB, PPP2R2B, PPP2R5D, PPP3CA, PRKAG2, PRKCH, PRKCQ, PRKX, PRKY, PRND, PRNP, PROB1, PROCR, PRPS2, PRR23A, PRR23B, PRR23C, PRR5L, PRRG3,
PRRX1, PRSS1, PRSS2, PRSS3, PRSS38, PRSS3P2, PSAT1, PSMB9, PTGDS, PTGS1, PTH1R, PTHLH, PTN, PTPN20, PTPRM, PTPRN2, PXN, PYGB, PYGL, PYGM, RAB11FIP1, RAB15, RAB38, RAB39B, RAB3B,
RAD51AP1, RAG1, RAG2, RALGAPA2, RALGPS1, RANBP17, RARG, RASD1, RASEF, RASSF4, RAVER2, RBL2, RBM5, RBM6, RCAN2, REM2, RERG, REV3L, RFTN1, RGS17, RGS2, RGS4, RGS5, RHOBTB3, RHOU,
RIMKLB, RIMS1, RNASE1, RNF14, RNF145, RNPEP, ROBO1, RORA, RORC, RP1, RSRP1, RTCA, RUFY3, RXFP1, S100A10, S100A4, S100A6, SAFB2, SAMD4A, SASH1, SASS6, SBK1, SBNO2, SBSN, SCAF11,
SCARA3, SCFD2, SCGB2A1, SCGB2A2, SCN10A, SCUBE3, SDK1, SDR42E1, SEMA3A, SEMA3E, SEMA5A, SERINC5, SERPINA6, SERPINE3, SERPINF1, SF1, SFMBT2, SFN, SFT2D2, SFXN3, SGIP1, SGK1, SGPP2, SH3D19, SH3PXD2A,
SHISA6, SHROOM3, SIDT2, SIK1, SIK2, SIMC1, SIRPB1, SIRPG, SLC12A6, SLC16A1, SLC16A2, SLC16A3, SLC17A6, SLC18A2, SLC19A3, SLC22A3, SLC22A8, SLC24A3, SLC25A25, SLC25A29, SLC25A43, SLC26A2, SLC27A2, SLC27A3, SLC27A6,
SLC2A14, SLC2A3, SLC2A8, SLC2A9, SLC30A2, SLC37A1, SLC38A6, SLC39A14, SLC4A7, SLC6A4, SLC6A6, SLC9A1, SLC9A9, SLCO2A1, SLCO3A1, SLF2, SLIT3, SMARCA2, SMARCD2, SMG1, SMIM9, SMOC2, SMPDL3B, SNAI2, SNAP91,
SNCAIP, SNED1, SOCS2, SOD3, SORCS2, SOS2, SOSTDC1, SOX5, SP110, SPARC, SPARCL1, SPATA31A1, SPATA31A3, SPATA31A5, SPATA31A6, SPATA31A7, SPATA31C1, SPATA31C2, SPATA31E1, SPDL1, SPDYE4, SPO11, SPP1, SRD5A1, SRGAP2,
SRI, SRL, SRPX, SSPN, SSTR4, ST3GAL6, ST6GALNAC2, ST8SIA6, STAT6, STEAP4, STIM1, STK32B, STK36, STK38L, STX16, STX4, SULF1, SULF2, SUMF2, SV2C, SVEP1, SYN1, SYT16, TAB3, TACC1,
TAOK2, TAP1, TAP2, TAS2R10, TAS2R41, TBC1D9B, TBX2, TCERG1L, TCF12, TDRD12, TDRD7, TENM3, TET3, TEX26, TEX38, TFCP2L1, TFF1, TGFBR2, TGFBR3, THBS3, THBS4, THEM4, THRAP3, TIAM2, TIPARP,
TLK2, TLR1, TLR4, TLX1, TM4SF1, TMEM120A, TMEM132C, TMEM135, TMEM144, TMEM169, TMEM184A, TMEM220, TMEM233, TMEM234, TMEM45A, TMEM63A, TMEM63B, TMEM71, TMPRSS11A, TMT1A, TMX4, TNFAIP3, TNFRSF11A, TNFRSF19, TNFSF15,
TNXA, TNXB, TOB1, TOX3, TPD52L1, TPM2, TPPP3, TRAM2, TRANK1, TRH, TRIM32, TRIM38, TRIM43, TRIM43B, TRIM49, TRIM49B, TRIM49C, TRIM49D1, TRIM49D2, TRIM51, TRIM51G, TRIM59, TRIM64, TRIM64B, TRIM64C,
TRIM77, TRIP10, TRPC1, TSC2, TSC22D3, TSHZ1, TSHZ2, TTC14, TTLL3, TTN, TUB, TXNIP, UAP1, UBE2L6, UBLCP1, UBR2, UGP2, UGT2B10, UGT2B11, UGT2B15, UGT2B17, UGT2B28, UGT2B4, UGT2B7, UNC79,
UPF3B, UPK1B, URB1, URGCP, USHBP1, USP17L1, USP17L10, USP17L11, USP17L12, USP17L13, USP17L15, USP17L17, USP17L18, USP17L19, USP17L2, USP17L20, USP17L21, USP17L22, USP17L24, USP17L25, USP17L26, USP17L27, USP17L28, USP17L29, USP17L3,
USP17L30, USP17L4, USP17L5, USP17L6P, USP17L7, USP17L8, USP40, USP44, USP54, VAT1L, VDR, VGLL3, VSNL1, WDR19, WIPF3, WSB1, XDH, XPO6, XYLT1, ZBTB16, ZBTB20, ZBTB25, ZC3HAV1, ZCCHC2, ZCCHC4,
ZDHHC11, ZDHHC11B, ZFHX4, ZFP36, ZFPM2, ZHX3, ZKSCAN7, ZNF334, ZNF532, ZNF780A, ZNF780B, ZNF846, ZNF852, ZSCAN4
